MTA3 human tf ARCHS4 coexpression
Homo sapiens, Enrichr library ARCHS4 TFs Coexp

Set type: genes whose expression correlates most with the named gene across public RNA-seq samples
Resource: http://amp.pharm.mssm.edu/archs4

Genes (299):
AASS ABHD12B ACVR2B ADAMTS19 ADD2 ADGRL1 ADGRL2 ADH5 AHCY AIF1L AK4 AKIRIN1 ALDH7A1 ANKRD18CP ANOS1 AP1M2 APELA ARHGAP11A ARID3B ATIC AURKA BARD1 BCAT1 BEND3 BEND4
BUB1 BUB1B C13orf42 CACHD1 CBS CBX2 CCNB1 CCNB2 CCNG1 CCT2 CCT4 CCT6A CD24 CDC25A CDC6 CDCA2 CDCA5 CDCA7L CDYL CEBPZ CECR2 CENPU CHEK1 CHEK2 CKS1B
CKS2 CLDN6 CLN8 CNIH4 CNMD CPSF3 CRIPTO CRIPTO3 CSE1L CTBP2 CYP2S1 DAZL DCAF13 DCPH1 DEPDC1B DESI2 DHX33 DLGAP5 DNMT3A DNMT3B DPPA2 DPPA4 DPY30 EEF1E1 EIF1AX
EIF4E EPHA1 EPHX3 ERCC6L ERVMER34-1 ESRP1 FAM169A FAM222B FBN3 FGFR1 FGFR2 FOXD3 FOXH1 FOXI3 FRAS1 FXR1 FZD7 G2E3 G3BP1 GABRB3 GALNT17 GCNT2 GGCT GINS1 GJA1
GJC1 GLB1L3 GLDC GPC4 GPR176 GTF2IP4 GULP1 HACD3 HAUS1 HDAC2 HELLS HES3 HHLA1 HJURP HMGB3 HMMR HNRNPA1 HNRNPA2B1 HNRNPD HSP90AB1 HSPD1 HSPE1 IDH1 IGF2BP1 IGF2BP3
ILF2 INPP5F IPO5 ITSN1 JADE1 JADE3 JARID2 JPT2 KCNG3 KDM1A KLHDC7A KNOP1 KPNA2 L1TD1 LAPTM4B LARGE1 LARGE2 LDHB LIN28A LOC102724560 LRRK1 LRRN1 LSM12 MAD2L1 MAD2L2
MAGI1 MCM6 MFAP2 MGST1 MIS18A MRPS9 MRS2 MSH2 MSH6 MTHFD2 MYH10 NANOG NASP NCAPG2 NDC1 NIF3L1 NLGN4X NLN NPM1 NR6A1 NUCKS1 NUDT21 OIP5 OLA1 OTX2
PAICS PARP1 PAWR PCDH1 PFDN4 PHC1 PHC1P1 PHGDH PIF1 PLCXD1 PLEKHA8 PODXL POLR3G POU2F1 POU5F1 PPAT PPIL1 PRDM14 PRDX1 PRKCI PSAT1 PSIP1 PSMA2 PSMB5 PTMA
QPRT QSER1 RAB15 RAD54B RAN RASL11B RBM46 RBPMS RBPMS2 RCC2 RCOR2 RIMS4 RMI2 RND2 ROR1 RP11-240B13.2 RPL39L RRAS2 RTRAF SAE1 SALL1 SALL2 SALL4 SCGB3A2 SEMA6A
SEPHS1 SET SFRP1 SFRP2 SGO1 SINHCAF SKA3 SLC16A1 SLC25A13 SLC39A10 SLC7A3 SMARCA5 SMARCC1 SMC3 SMPDL3B SNRPD1 SNRPF SNRPN SOX13 SOX2 SPINDOC SSB STRBP SUMO2 SUPT16H
SYT6 TAF4B TCF7L1 TCF7L2 TCOF1 TDRP TEAD2 TEAD4 TENT5B TERF1 TET1 TGIF1 TGIF2 TIMELESS TJP1 TMEM97 TOB1 TRIM24 TSPAN6 TTK TUNAR TYRO3 UBE2T UGP2 UNG
USO1 USP28 USP44 USP9X VANGL2 VASH2 VRTN VSIG10 WDHD1 WDR12 WEE1 WWC2 XPO1 XRCC5 ZFP42 ZIC2 ZIC3 ZIC5 ZMYND8 ZNF532 ZNF589 ZNF649 ZNF732 ZSCAN10
